MT1F
Homo sapiens, miEAA, NPInter mature

microRNAs (21):
- hsa-miR-1-3p
- hsa-miR-20b-3p
- hsa-miR-548c-3p
- hsa-miR-526b-3p
- hsa-miR-27b-3p
- hsa-miR-106b-3p
- hsa-miR-613
- hsa-miR-27a-3p
- hsa-miR-944
- hsa-miR-20a-3p
- hsa-miR-17-3p
- hsa-miR-106a-3p
- hsa-miR-668-3p
- hsa-miR-657
- hsa-miR-519d-3p
- hsa-miR-206
- hsa-miR-513a-3p
- hsa-miR-34c-3p
- hsa-miR-493-3p
- hsa-miR-93-3p
- hsa-miR-2053
